Organism: Sus scrofa
Source: Gene Ontology annotations
Aspect: molecular function
Evidence codes: IBA biological aspect of ancestor; IEA electronic annotation; ISS sequence or structural similarity

Genes annotated directly (2):
- ALOX15 (arachidonate 15-lipoxygenase): enables, IEA; IBA; ISS
- ALOX12 (arachidonate 12-lipoxygenase, 12S type): enables, IEA; IBA

Genes annotated directly: enables, IEA (4):
- ALOX12B (arachidonate 12-lipoxygenase, 12R type)
- ALOX15B (arachidonate 15-lipoxygenase type B)
- ALOX5 (arachidonate 5-lipoxygenase)
- ALOXE3 (arachidonate lipoxygenase 3)

GO term: linoleate 13S-lipoxygenase activity
Catalysis of the reaction: linoleate + O2 = (9Z,11E)-(13S)-13-hydroperoxyoctadeca-9,11-dienoate.
Identifier: GO:0016165
Parent terms: is a oxidoreductase activity, acting on single donors with incorporation of molecular oxygen, incorporation of two atoms of oxygen
